Spirulina sp. CCAP 1475/10: curated Gene Ontology annotations
Source: UniProt-GOA
Evidence codes: EXP inferred from experiment

gas vesicle (cellular component, GO:0031411)
- gvpC (Gas vesicle protein C): located in, EXP PMID:1527496

gas vesicle shell (cellular component, GO:0033172)
- gvpA (Gas vesicle protein A): located in, EXP PMID:1527496
